lss
Homo sapiens, Harmonizome dataset GeneRIF Biological Term Annotations

lanosterol synthase (2,3-oxidosqualene-lanosterol cyclase). The protein encoded by this gene catalyzes the conversion of (S)-2,3 oxidosqualene to lanosterol. The encoded protein is a member of the terpene cyclase/mutase family and catalyzes the first step in the biosynthesis of cholesterol, steroid hormones, and vitamin D. Alternative splicing results in multiple transcript variants encoding different isoforms.[provided by RefSeq, Feb 2009] (NCBI Entrez Gene Database, 4047)

Set type: biological term
Association: gene-biological term associations from literature-supported statements describing functions of genes
Measurement: association by literature curation

Genes (5):
KLF2, COL9A2, MIR101-1, MTOR, DSC3
